negative regulation of transcription initiation-coupled chromatin remodeling
Bos taurus, Gene Ontology annotations

Any process that stops, prevents or reduces the frequency, rate or extent of transcription initiation-coupled chromatin remodeling.

Identifier: GO:0160217
Parent terms: is a regulation of gene expression; is a negative regulation of chromatin organization
Regulates: negatively regulates transcription initiation-coupled chromatin remodeling
Aspect: biological process
Evidence codes: IEA electronic annotation

Genes annotated directly (2):
- KDM1A (lysine demethylase 1A): involved in, IEA
- L3MBTL3 (L3MBTL histone methyl-lysine binding protein 3): involved in, IEA
